# RNA accumulation: decreased (amitrole)

Organism: Saccharomyces cerevisiae S288C
Source: Saccharomyces Genome Database phenotype annotations

Genes whose perturbation gives this phenotype (1):
- FUN12 (translation initiation factor eIF5B): null, classical genetics, amino acid starvation conditions PMID:17189426; reduction of function, classical genetics, amino acid starvation conditions PMID:17189426; null, classical genetics, amino acid starvation conditions PMID:12507428; 1 more

Parent terms: is a RNA accumulation: decreased
